YEATS2
Homo sapiens, miEAA, miRTarBase mature

microRNAs (5):
hsa-let-7b-5p hsa-miR-155-5p hsa-miR-205-5p hsa-miR-345-5p hsa-miR-378a-5p
